GO0001502 cartilage condensation
Mus musculus, miEAA, miRWalk GO mature

microRNAs (12):
- mmu-miR-30e-5p
- mmu-miR-145a-5p
- mmu-miR-122-5p
- mmu-miR-181a-5p
- mmu-miR-29b-3p
- mmu-miR-124-3p
- mmu-miR-7b-5p
- mmu-miR-29a-3p
- mmu-miR-425-5p
- mmu-miR-9-5p
- mmu-miR-297a-5p
- mmu-let-7c-5p
